# Somatic hypermutation B cell, Spleen

Organism: Homo sapiens
Source: CellMarker 2.0
Tissue: Spleen
Condition: normal

Marker genes (1):
- AICDA (activation induced cytidine deaminase): experiment (PMID 31892341)

Papers: scRNA-seq assessment of the human lung, spleen, and esophagus tissue stability after cold preservation. Genome biology 2020 (PMID 31892341)
